Organism: Rattus norvegicus
Source: Rat Genome Database, Mammalian Phenotype annotations

Genes whose perturbation gives this phenotype (1):
- Lep (leptin): PMID:22948215

Further genes annotated to more specific terms (1):
- Cfb (complement factor B)

Phenotype: abnormal interferon level
deviation from the normal levels of proteins secreted by vertebrate cells in response to a wide variety of inducers; they confer resistance against many different viruses, inhibit proliferation of normal and malignant cells, impede multiplication of intracellular parasites, enhance macrophage and granulocyte phagocytosis, augment natural killer cell activity, and show several other immunomodulatory functions
Identifier: MP:0008750
Parent terms: is a abnormal cytokine level
Child terms with annotated genes: abnormal circulating interferon level (1); abnormal interferon-gamma level (1)
